GO term: nephron tubule epithelial cell differentiation
Species: Homo sapiens
Database: Gene Ontology annotations
Description: The process in which relatively unspecialized cells acquire specialized structural and/or functional features that characterize the cells of the nephron tubule as it progresses from its formation to the mature state.
Identifier: GO:0072160
Parent terms: is a epithelial cell differentiation involved in kidney development; part of nephron tubule development
Aspect: biological process
Evidence codes: ISS sequence or structural similarity

Genes annotated directly (2):
- MTSS1 (MTSS I-BAR domain containing 1): involved in, ISS
- MEF2C (myocyte enhancer factor 2C): involved in, ISS
